Signature: Leukemia_Radmacher06_157genes
Species: Homo sapiens
Database: GeneSigDB
Description: Table S1. Bullinger Validation Signature (157 Affymetrix probe sets)
Tissue: Leukemia
Study organism: Human
Platform: affy_U133Plus2
Source paper: PMID 16670265, TableS11

Genes (84):
AC133561.1, ADGRB2, ADGRE1, AGRN, AGT, ANGPT1, BAHCC1, BCL11A, CD3D, CDC42EP4, CKMT1A, CNN3, COL1A1, CTNNAL1, DAPK1, DENND4B, DMWD, EML4, ENDOD1, EZR, FARP1, FGFR1, FHL2, FLT3, FNTB,
FOXO1, GLUL, GLULP4, GUCY1A1, GYPC, HOXA10, HOXA4, HOXB2, HOXB5, IFI27, IL6ST, ISG20, LCN2, LDAH, MAL, MAP7, MIR22HG, MSI2, NBL1, NFIB, NFKB1, NFKBIB, NR2F2, NRP1, PALM2AKAP2,
PBX3, PIK3R4, PLCG1, PLIN2, PMEPA1, PMP22, PXDN, RGS16, RP11-347C12.2, RP11-368J21.2, RP11-872D17.8, S100P, S1PR1, SELENBP1, SEMA3F, SFTPB, SKAP2, SLC2A1, SLC7A7, SMG1, SNX9, SRPX, TACSTD2, TBXAS1, TCF4,
TGM2, TMEM158, TSPAN32, TSPAN7, TUBB2A, UGCG, UGGT2, VASN, WDR82
